Organism: Homo sapiens
Source: ChEA3 tissue library, upper GI
Content: genes co-expressed with the factor in samples of this tissue

Co-expressed genes (300):
AGAP10P, RPL23AP34, FTCDNL1, SCAMP1, CAPN3, ACSM5P1, TRIOBP, RP11-403I13.4, HSFY2, RP11-132M7.2, IGKJ1, PFN1P10, AC114737.3, C3orf85, IGKJ2, RBMY2CP, RBMY2DP, IGKJ4, AC018804.6, CYP4A26P, CTD-2285G11.1, RP11-58C22.1, RP11-1036E20.7, RP11-157L3.6, RP11-303G3.6,
MT1DP, PPP1R2P1, CH17-478G19.2, TRGV2, CSPG4P5, RP11-231I13.2, RP11-756A22.7, TRBV27, RP11-403I13.9, RP11-23J9.6, OOSP1, RBMY2BP, LY6L, PRAC2, AP005242.1, WHR1B, AQP2, SIGLEC22P, RP11-96A1.4, HHATL, RP11-84A14.6, RP11-645C24.4, OR8T1P, RP11-193F5.4, RPL29P23,
C5orf67, RP11-1221G12.2, AC003958.1, KRT41P, AC007272.3, ACOT6, RP11-15B24.3, RP11-141C7.5, RP11-369J21.13, ANTXRLP1, DPPA2P4, GPR79P, RP11-69H7.2, RP11-885B4.2, CLDN34, REG3G, OR52V1P, RP11-440I14.4, PGBD4P3, RP11-702H23.2, NBPF5P, AL450992.6, OR5BK1P, TMSB4XP6, PDZK1P1,
GRIFIN, SSPN, AC096579.13, PARP4P3, DEFB109B, OR5BT1P, ENPP7P1, SAA4, OR1H1P, OR7E28P, TRGV1, BP-2171C21.2, AC131097.4, RP3-511B24.5, OR6E1P, NUS1P2, MYBPC1, MT1CP, FRG2KP, RP11-392E22.5, ANTXRL, TUBA3E, AC010642.2, XXBAC-BPG32J3.20, NIPA2P1,
IFITM4P, LDC1P, CTD-2547E10.6, TSSK2, SAA2-SAA4, MRPS6P2, RP11-690I21.3, CYP4F25P, IMPA1P1, ANKRD20A17P, GKN3P, RBMY2AP, RP11-119F19.4, RP1-172N19.1, KRTAP5-2, AGAP13P, AC144568.4, SNX18P26, RP11-403P17.5, TRGV4, RP13-210D15.9, RP11-402G3.5, MED28P7, AF001550.9, SLC25A24P1,
IGHGP, CTC-312O10.2, ADAM21, TPBGL, OR6F1, RP11-12A20.11, RP13-228J13.10, UBE2Q2P11, AC007389.1, RP11-236F9.2, RP11-274B21.13, CEACAM20, DRC11L, SFTA3, DDIT4L, NUP210P3, TSSK1B, RP11-65N13.6, AC004381.8, PKD1L3, PCBP2P1, CA3, AP002884.2, AC055876.1, UMOD,
BMS1P21, RP11-123K3.4, PRSS51, TRGV5, RPL23AP1, IGKV1D-33, BMS1P7, RP11-100G15.12, RNY4P13, PARP1P2, ANKRD18CP, AC027682.1, RP11-404P21.9, RP11-506K19.1, AC073464.7, RP11-402G3.3, IGKJ3, CTD-2313N18.7, SPATA20P1, KRT37, NBPF7P, RP5-1173I20.1, TRGV3, RP11-192N10.2, UBE2L4,
MTATP6P29, AC068831.11, ST3GAL1P1, CSPG4P13, AKR1C8, RP11-73B2.6, RP11-55J15.2, XXBAC-BPG181B23.6, HCG22, PPP1R2P2, CYP2G1P, OR5BA1P, RAB40AL, CATSPERZ, ENPP7P3, GCSHP3, MLIP, RP11-119D9.4, RP11-474N8.9, RP11-265D19.6, FAM25BP, RP11-613H2.1, TTN, UBE2L2, RP3-465N24.5,
SLC6A21P, YTHDF3, RP11-119J18.1, MYOT, UOX, MAGEB17, TRAJ53, RP11-262H14.11, GOLGA8M, RP13-210D15.4, FAM187B2P, HMGN2P27, RPL23AP51, SPDYE18, FAM90A12, CPO, RP1-20N18.10, RNF2P1, GS1-259H13.13, RP11-495P10.10, RP11-454P7.3, KCNK4, RP11-23J9.7, RP11-848G14.2, HCG27,
BLID, AC010547.9, VENTXP6, SERTM2, RPSAP65, BMS1P3, RP11-508N22.9, SPTLC1P1, ORM1, RP11-81A22.5, OR52H2P, RP11-382B18.5, SIGLEC6, IGKV3OR2-268, OR10AB1P, XX-FW81066F1.2, KLF17P2, CTD-2007N20.1, NRN1L, UGT2B7, VWFP1, CHMP4A, HPD, DUXAP8, KRT18P60,
RP11-403F21.4, CTD-2575K13.6, RP11-551L14.8, CDRT15, FAM238A, RP11-433C9.3, RP11-322E11.6, HMGN2P35, CALML3, RNF126P1, SYT14P1, RP11-343C2.9, IGHE, TUBA3D, RP1-172H20.4, HMGN2P20, ZP3RP, FGL1, MRPL35P3, ZNF705EP, CTC-250P20.2, LILRA3, TRPV5, RP11-113K21.3, MYH7,
AL365273.1, LGALS9B, ULK4P2, DPYS, CRP, ENPP7P4, BPIFB9P, AC007228.8, UGT2B27P, RP11-346J10.2, PRSS44P, AC098826.5, UGT2B17, CACNA1S, RBBP4P2, PRR13P1, RP11-244K5.6, RP11-741G21.1, RNASE2, RP11-343C2.7, RP11-605P22.1, RP6-24A23.6, EIF4BP2, HNRNPA1P7, PYY2

Transcription factor: NKX6-2 (NK6 homeobox 2)
